GO term: transforming growth factor beta receptor activity, type II
Species: Bos taurus
Database: Gene Ontology annotations
Description: Combining with transforming growth factor beta to initiate a change in cell activity; upon ligand binding, binds to and catalyzes the phosphorylation of a type I TGF-beta receptor.
Identifier: GO:0005026
Synonyms: type II TGF-beta receptor activity; type II TGFbeta receptor activity; type II transforming growth factor beta receptor activity
Parent terms: is a transforming growth factor beta receptor activity
Aspect: molecular function
Evidence codes: IEA electronic annotation

Genes annotated directly (2):
- AMHR2 (anti-Mullerian hormone receptor type 2): enables, IEA
- TGFBR2 (transforming growth factor beta receptor 2): enables, IEA
